Disease: Paganini-Miozzo syndrome
Species: Danio rerio
Database: Alliance of Genome Resources disease annotations
Description: A syndromic X-linked intellectual disability characterized by global developmental delay, impaired intellectual development, high myopia, and mild dysmorphic facial features that has material basis in hemizygous mutation in the HS6ST2 gene on chromosome Xq26.2.
Identifier: DOID:0111843
Synonyms: HS6ST2-RELATED CONDITION; MENTAL RETARDATION, X-LINKED, SYNDROMIC, PAGANINI-MIOZZO TYPE; MRXSPM
Parent terms: is a syndromic X-linked intellectual disability; is a X-linked recessive disease; is a syndrome
Evidence codes: IEA electronic annotation

Associated genes (1):
- hs6st2 (heparan sulfate 6-O-sulfotransferase 2): implicated via orthology, IEA based on HS6ST2 (Hsa)
